Mitotic death drivers, FerrDb: gene and evidence
Organism: Homo sapiens
Each line gives the evidence, then the gene.

Our data support the notion that abnormal expression of H-ras contributes to mitotic catastrophe and death of a subpopulation of HeLa cells [HRAS promotes Mitotic-death; deduced; PMID 8600348] -> HRAS
Overexpression of cyclin D1 enhances taxol induced mitotic death in MCF7 cells [CCND1 promotes Mitotic-death; validated; PMID 12150453] -> CCND1
Depletion of p73 diminished CIMD [TP73 promotes Mitotic-death; validated; PMID 17620410] Congruently, mitotic cell death was rescued to similar extents by silencing either bim or p73 expression [TP73 promotes Mitotic-death; validated; PMID 20010785] p73 depletion rescues the lethality of cells in which CIMD occurs [TP73 promotes Mitotic-death; validated; PMID 20057499] -> TP73
Congruently, mitotic cell death was rescued to similar extents by silencing either bim or p73 expression [BCL2L11 promotes Mitotic-death; validated; PMID 20010785] -> BCL2L11
The depletion of c-Abl (Figure 5c, top panel) significantly suppressed CIMD (Figure 5c, bottom panel) [ABL1 promotes Mitotic-death; validated; PMID 20057499] -> ABL1
Overexpression of BUB3 induces CIMD [BUB3 promotes Mitotic-death; validated; PMID 20057499] -> BUB3
Of note, BAX BAK DKO rescued most, but not all, mitotic death in APH treated cultures at the cost of increased multipolar cell division and mitotic slippage (Fig. 3c and Supplementary Fig. 4e) [WAPL promotes Mitotic-death; deduced; PMID 31530811] BAX and BAK double KO (BAX BAK DKO) suppresses intrinsic apoptosis3,48 and significantly reduced mitotic death and PARP cleavage in irradiated HeLa (Fig. 7d–f) [BAK1 promotes Mitotic-death; deduced; PMID 39805921] -> BAK1
Of note, BAX BAK DKO rescued most, but not all, mitotic death in APH treated cultures at the cost of increased multipolar cell division and mitotic slippage (Fig. 3c and Supplementary Fig. 4e) [BAX promotes Mitotic-death; deduced; PMID 31530811] BAX and BAK double KO (BAX BAK DKO) suppresses intrinsic apoptosis3,48 and significantly reduced mitotic death and PARP cleavage in irradiated HeLa (Fig. 7d–f) [BAX promotes Mitotic-death; deduced; PMID 39805921] -> BAX
Similarly, WAPL depletion in 1 µM APH treated HeLa cultures significantly reduced mitotic duration and mitotic death at the cost of a significant increase in multipolar cell divisions (Supplementary Fig. 6d, e) [WAPL promotes Mitotic-death; validated; PMID 31530811] In agreement, VE-822 or WAPL siRNA rescued immediate mitotic death in 14-Gy-irradiated cultures and elevated STAT1-pY701, ISG transcript and/or interferon levels (Figs. 3f, 5e and 8a,b and Extended Data Fig. 8a,b) [WAPL promotes Mitotic-death; deduced; PMID 39805921] -> WAPL
We found that BMF overexpression significantly increased and accelerated DiM in response to STLC (Fig. 2e–g) and TX (Fig. S3c–e). Conversely, CRISPR/Cas9-mediated knockout of BMF (Fig. S3f, g) significantly rescued the shift towards DiM observed in siFOXM1- vs. siNeg-depleted cell cultures treated with STLC and TX (Fig. 2h–i; Fig. S3h–i) [BMF promotes Mitotic-death; validated; PMID 34035233] -> BMF
RAD51 depletion, alone or with RAD52, rescued immediate mitotic death but increased mitoses containing radials or chromatid-type fusions, whereas singular RAD52 or POLθ depletion suppressed chromatid-type fusions and radials but increased mitotic lethality (Figs. 2f and 4h,i) [RAD51 promotes Mitotic-death; deduced; PMID 39805921] -> RAD51
BRCA2 or PALB2 depletion prevented RAD51 foci formation and rescued immediate mitotic arrest and death in G2-enriched and 14-Gy-irradiated 3F HeLa and 3F HT1080 6TG [BRCA2 promotes Mitotic-death; validated; PMID 39805921] -> BRCA2
BRCA2 or PALB2 depletion prevented RAD51 foci formation and rescued immediate mitotic arrest and death in G2-enriched and 14-Gy-irradiated 3F HeLa and 3F HT1080 6TG [PALB2 promotes Mitotic-death; validated; PMID 39805921] -> PALB2
Together the data are consistent with AURKB-dependent TRF2 phosphorylation promoting mitotic death events signaled through MAD telomere deprotection [TRF2 promotes Mitotic-death; validated; PMID 40097392] -> TRF2
Inhibition of Cdk1 during mitotic arrest in HT29 cells reverses effects on Mcl-1 and Bcl-xL in concert with decreased mitotic death [CDK1 promotes Mitotic-death; validated; PMID 22965228] Our results showed that termination of arsenite-induced mitotic arrest by cdk1 inhibitors markedly reduced the percentage of cells with supernumerary centrosomes and the induction of mitotic death [CDK1 promotes Mitotic-death; deduced; PMID 16489010] -> CDK1
SPL acts through a novel feedback mechanism that amplifies stress-induced ceramide accumulation, and downregulation/inhibition of either SPL or ASMase prevents premature cell cycle progression and mitotic death [SGPL1 promotes Mitotic-death; validated; PMID 21368890] -> SGPL1
SPL acts through a novel feedback mechanism that amplifies stress-induced ceramide accumulation, and downregulation/inhibition of either SPL or ASMase prevents premature cell cycle progression and mitotic death [SMPD1 promotes Mitotic-death; validated; PMID 21368890] -> SMPD1
In vitro, Ang2 overexpression in GL261 cells exposed to RCT promoted senescence and induced robust genomic instability, leading to mitotic death [ANGPT2 promotes Mitotic-death; validated; PMID 33266255] -> ANGPT2
